Organism: Homo sapiens
Source: DISEASES (Jensen lab), knowledge channel; confidence from 1 to 5

Genes annotated directly (2):
- OAT (ornithine aminotransferase): confidence 5, MedlinePlus
- CHM (CHM Rab escort protein): confidence 5, MedlinePlus

Term: ICD10:H319
